Transcription factor: THAP10 (THAP domain containing 10)
Species: Homo sapiens
Database: ChEA3 tissue library, cervix
Content: genes co-expressed with the factor in samples of this tissue

Co-expressed genes (300):
TFDP1, ZNF229, PERP, YWHAQ, UBE2R2, POPDC3, EIF2S2, RP11-111F5.2, RAB14, SLBP, ANXA10, TMEM121, STAU1, RAB7A, PGAM1, YWHAB, CFAP184, PLEK2, PTGES3, AL022067.1, COMMD7, YWHAE, DCAF12, SOX17, SUMO3,
CCDC68, SZRD1, PREP, RP1-95L4.4, PEX7, PRKCQ, BTC, KLK14, SLC9A2, BNIP3P11, MMGT1, PPIL1, TIGD4, SERINC2, JPT2, STK39, THOC3, PPP1CA, FKBP1A, PSME3, CPOX, LSM14A, NDFIP2, AIDA, CMAS,
ALOXE3, RHOD, KAT14, DSTN, METAP1, STRAP, STX5, ENOPH1, E2F7, DCTD, LHX6, ACTB, YKT6, IL22RA1, HOXA4, UBE2J1, SMCO2, RAC1, KRT7, UAP1, FAM241B, LRRCC1, MRPL3, GPR39, TPM3,
PMS2P10, PPP1R8, KPNA3, PSMD4P1, IL17D, EPDR1, FBXO45, MEST, C18orf54, ANXA2, UBE2K, BUD13, ARCN1, UBE2G1, AC005336.4, ULBP3, ANP32A, CAP1, SH3KBP1, NAA50, S100A16, RAB10, GLO1, DSTNP1, PAK2,
LNX2, MSN, ACTL6A, HOOK1, RP11-463D19.2, ZFP91, HNRNPUL2, BP-21201H5.1, RP11-343C2.11, SERPINB5, CORO1C, CENPS, LYPLA2, PPP1R11, AL109923.1, HNRNPK, ARPP19, SNX12, BAIAP2L2, HMCES, RDX, YWHAH, ALKBH8, OCIAD2, PRR5-ARHGAP8,
ALCAM, FAM3C2P, ARMCX5, TSPAN15, PORCN, TGFBI, TOMM34, DSG2, TUBAL3, PGAP4, FAM168B, IFT52, NUDT15, HMGA1P8, CENPH, OLA1, MYH16, GJB3, GAPDH, EIF4H, RP11-550F7.1, AK4, ING2, VAPB, EEF1A1,
MAPKAP1, HNRNPD, LRRC59, FAM219A, PLS3, TOP1, RP11-1365D11.1, MANEA, DHDH, BIK, CDCA4, HOXA2, ISY1-RAB43, PIP4K2C, RGS20, PAGR1, DENR, NXT1, LHX1, DCK, EIF2S1, CTD-2514C3.1, RP11-641D5.1, ZBTB9, ARF6,
RAMACL, ANXA3, TSPAN1, RP11-312J18.5, SMG7, CAPN2, F8A1, AVEN, SMIM24, YWHAZ, ANP32B, CKAP2, ZNF204P, ZW10, CCNA2, MIS18A, TOMM22, STEAP1, RRM2, USP14, GPR19, PRPS2, ARHGEF35, HMGB3, TTLL11,
VEGFC, SLITRK6, IL20RA, NUCLEOLIN, ACTG1, RP11-73M18.2, CDCA7L, EIF3H, ITGB1BP1, SPIN1, CGB8, PLPBP, HMGA1P1, NMU, FBL, C10orf88, B3GNT3, MANBAL, CBX1, CRK, SUGCT, ADAM9, WASL, DOLPP1, TCF19,
MAPK6, TSLIG3B, PEA15, PLS1, CDK2AP2, APEX1, FAM120A, BRME1, LDAH, EFNB2, ZNF658B, LRRC42, SLC9A1, BEX2, MATN3, ARL6, PPP1CC, CHAMP1, HDAC2, PTMA, GNPNAT1, XRCC5, PCNP, CAPZB, HNRNPC,
CPLANE2, AC068533.7, TMED2, CCNB3, MRPL49, CLDN7, RMI1, YTHDF1, AK8, C5orf15, HNRNPA1P33, SEPTIN10, F3, DCTPP1, EPCAM, GORASP2, SLC6A15, SNX7, CDKN3, TFG, DAXX, MRPL15, RTF1, ERO1A, PDLIM1,
TPD52L2, PSMC1, PKM, NFYA, IGFBPL1, SNX25P1, GID8, FLRT3, SLC25A24, CSE1L, PRPF4, GAR1, EIF5A, DEPDC1B, CMPK1, TAFA3, SUPT16H, RWDD4, ARB2BP, UBAP1, CAMSAP2, ELOVL4, HSPE1-MOB4, UBTD1, RPL5P9
